Organism: Danio rerio
Source: Alliance of Genome Resources disease annotations
Evidence codes: IEA electronic annotation

Associated genes (6):
- dsc2l (desmocollin 2 like): implicated via orthology, IEA based on DSC3 (Hsa)
- adam17a (ADAM metallopeptidase domain 17a): implicated via orthology, IEA based on ADAM17 (Hsa)
- dsg2.1 (desmoglein 2, tandem duplicate 1): implicated via orthology, IEA based on DSG4 (Hsa), Dsg4 (Rno)
- dsg2l (desmoglein 2 like): implicated via orthology, IEA based on DSG4 (Hsa), Dsg4 (Rno)
- adam17b (ADAM metallopeptidase domain 17b): implicated via orthology, IEA based on ADAM17 (Hsa)
- poc1a (POC1 centriolar protein A): implicated via orthology, IEA based on POC1A (Hsa)

Further genes annotated to more specific terms (114):
ahsgb, alx4a, alx4b, antxr1a, antxr1b, antxr1c, antxr1d, ar, bdnf, cd28, cdh1, cdh28, cdh31, cldn1, cyt1, cyt1l, dcaf17, dnmt1, dph1, dph2, dph5, eda, edar, edaradd, ednraa,
ednrab, ehmt2, eps8l3a, eps8l3b, esr2a, esr2b, foxn1, gja1a, gja1b, hdac1, hdac7a, hdac7b, htra1a, htra1b, igf1, ikbkg, il1fma, il4, kdf1a, kdf1b, kdm1a, kdm4aa, kdm4ab, kdm4b, kdm4c,
kdm5a, krt17, krt18a.2, krt5, krt8, krt91, krt92, krt96, krt97, lef1, lipia, lipib, lpar6a, lpar6b, lss, mbtps2, mhc1uba, mhc1uma, mhc1zba, mhc1zca, mhc1zda, mhc1zea, mhc1zfa, mhc1zja, mhc2d8.45b1,
mhc2daa, mhc2dab, mhc2dbb, mhc2dcb, mhc2dga, mhc2dgb, mxa, mxb, nfkbiaa, nfkbiab, odc1, ppp1cb, ppp1cbl, prss60.1, prss60.2, prss60.3, ptpn22, rbm28, rpl21, shoc2, si:busm1-194e12.8, si:ch73-182e20.4, si:dkey-97m3.1, smarca2, smarca4a,
snrpe, sox18, srebf1, st14a, st14b, tpmt.1, tpmt.2, traf6, vdra, vdrb, wnt10a, zgc:123107, zgc:158846, zpr1

Disease: hypotrichosis
A hair disease that is characterized by sparse hair on the scalp resulting from abnormal hair follicle development and has material basis in mutations in proteins involved in hair growth, division or proliferation of cells within hair follicles.
Identifier: DOID:4535
Synonyms: Hypotrichoses
Parent terms: is a hair disease
Child terms with annotated genes: autosomal recessive congenital ichthyosis 11 (2); diphthamide deficiency syndrome (3); hypotrichosis 14 (1); Nicolaides-Baraitser syndrome (2); hypotrichosis 1 (1); hypotrichosis 3 (3); hypotrichosis 5 (2); hypotrichosis 6 (2); hypotrichosis 7 (2); hypotrichosis 8 (2); hypotrichosis 11 (1); hypotrichosis 12 (1); hypotrichosis 13 (3); congenital hypotrichosis with juvenile macular dystrophy (3); hypotrichosis-lymphedema-telangiectasia syndrome (1); autosomal recessive woolly hair 3 (1); Schopf-Schulz-Passarge syndrome (1); hypohidrotic ectodermal dysplasia (10); alopecia (88)
